SFMBT1 (Scm like with four mbt domains 1)
Homo sapiens, RegNetwork

Targets (3):
- PHC1 (polyhomeotic homolog 1)
- ACP1 (acid phosphatase 1)
- PHC2 (polyhomeotic homolog 2)
